postsynaptic signal transduction
Macaca mulatta, Gene Ontology annotations

Signal transduction in which the initial step occurs in a postsynapse.

Identifier: GO:0098926
Synonyms: postsynaptic signaling pathway
Parent terms: is a signal transduction; part of synaptic signaling
Child terms with annotated genes: acetylcholine receptor signaling pathway (38); postsynapse to nucleus signaling pathway (3)
Aspect: biological process
Evidence codes: IEA electronic annotation

Genes annotated directly (1):
- ARRB2 (arrestin beta 2): involved in, IEA

Further genes annotated to more specific terms (41):
- CHRNA5 (cholinergic receptor nicotinic alpha 5 subunit)
- PRKCB (protein kinase C beta)
- RELA (RELA proto-oncogene, NF-kB subunit)
- GNA11 (G protein subunit alpha 11)
- CHRNB3 (cholinergic receptor nicotinic beta 3 subunit)
- PSCA (prostate stem cell antigen)
- LYPD1 (LY6/PLAUR domain containing 1)
- CHRNA7 (cholinergic receptor nicotinic alpha 7 subunit)
- CHRND (cholinergic receptor nicotinic delta subunit)
- HRH3 (histamine receptor H3)
- CHRM5 (cholinergic receptor muscarinic 5)
- CHRM4 (cholinergic receptor muscarinic 4)
- CHRNA1 (cholinergic receptor nicotinic alpha 1 subunit)
- CHRNB4 (cholinergic receptor nicotinic beta 4 subunit)
- CHRM1 (cholinergic receptor muscarinic 1)
- CHRM3 (cholinergic receptor muscarinic 3)
- HRH4 (histamine receptor H4)
- CHRNG (cholinergic receptor nicotinic gamma subunit)
- PLCB1 (phospholipase C beta 1)
- CHRNB2 (cholinergic receptor nicotinic beta 2 subunit)
- CHRNA3 (cholinergic receptor nicotinic alpha 3 subunit)
- LOC719678
- LOC100427419 (lymphocyte antigen 6G6e)
- CHRNA2 (cholinergic receptor nicotinic alpha 2 subunit)
- SLURP2 (secreted LY6/PLAUR domain containing 2)
- CHRNA4 (cholinergic receptor nicotinic alpha 4 subunit)
- OPRM1 (opioid receptor mu 1)
- CHRNE (cholinergic receptor nicotinic epsilon subunit)
- CHRNA6 (cholinergic receptor nicotinic alpha 6 subunit)
- LY6G6F (lymphocyte antigen 6 family member G6F)
- CHRM2 (cholinergic receptor muscarinic 2)
- LYNX1 (Ly6/neurotoxin 1)
- CHRNA9 (cholinergic receptor nicotinic alpha 9 subunit)
- LY6H (lymphocyte antigen 6 family member H)
- CHRNA10 (cholinergic receptor nicotinic alpha 10 subunit)
- PRR7 (proline rich 7, synaptic)
- A0A5F7ZDP3
- CHRNB1 (cholinergic receptor nicotinic beta 1 subunit)
- ITPR1 (inositol 1,4,5-trisphosphate receptor type 1)
- KPNA1 (karyopherin subunit alpha 1)
- RGS10 (regulator of G protein signaling 10)
